GO term: positive regulation of JUN kinase activity
Species: Homo sapiens
Database: Gene Ontology annotations
Description: Any process that activates or increases the frequency, rate or extent of JUN kinase activity.
Identifier: GO:0043507
Synonyms: positive regulation of JUNK activity; up regulation of JNK activity; up-regulation of JNK activity; upregulation of JNK activity
Parent terms: is a positive regulation of MAP kinase activity; is a regulation of JUN kinase activity
Aspect: biological process
Evidence codes: IDA direct assay; IMP mutant phenotype

Genes annotated directly (6):
- MAP3K4 (mitogen-activated protein kinase kinase kinase 4): involved in, IDA PMID:9305639
- MAP3K7 (mitogen-activated protein kinase kinase kinase 7): involved in, IDA PMID:11460167
- SASH1 (SAM and SH3 domain containing 1): acts upstream of or within, IMP PMID:23776175
- TAOK3 (TAO kinase 3): involved in, IMP (happens during response to endoplasmic reticulum stress) PMID:11278723
- TLR6 (toll like receptor 6): acts upstream of or within, IDA PMID:10231569
- TRAF2 (TNF receptor associated factor 2): involved in, IDA PMID:11907583
